Molluscum contagiosum virus subtype 1 MC069R (gene: MC069R)
Homo sapiens, Enrichr library Virus-Host PPI P-HIPSTer 2020

Set type: human proteins that interact, or are predicted to interact, with a virus or viral protein
Resource: http://phipster.org/

Genes (29):
- CD101 (CD101 molecule)
- CD244 (CD244 molecule)
- CD4 (CD4 molecule)
- CD7 (CD7 molecule)
- CD8A (CD8 subunit alpha)
- CD8B (CD8 subunit beta)
- CD96 (CD96 molecule)
- CTLA4 (cytotoxic T-lymphocyte associated protein 4)
- GPA33 (glycoprotein A33)
- GRB2 (growth factor receptor bound protein 2)
- HAPLN1 (hyaluronan and proteoglycan link protein 1)
- HAPLN2 (hyaluronan and proteoglycan link protein 2)
- IGSF3 (immunoglobulin superfamily member 3)
- IGSF8 (immunoglobulin superfamily member 8)
- IGSF9 (immunoglobulin superfamily member 9)
- JAML (junction adhesion molecule like)
- MPZL1 (myelin protein zero like 1)
- MXRA8 (matrix remodeling associated 8)
- SCN2B (sodium voltage-gated channel beta subunit 2)
- SIRPA (signal regulatory protein alpha)
- SIRPB1 (signal regulatory protein beta 1)
- SIRPB2 (signal regulatory protein beta 2)
- SRC (SRC proto-oncogene, non-receptor tyrosine kinase)
- STAT3 (signal transducer and activator of transcription 3)
- TREM2 (triggering receptor expressed on myeloid cells 2)
- TRGV3 (T cell receptor gamma variable 3)
- VCAM1 (vascular cell adhesion molecule 1)
- VPREB3 (V-set pre-B cell surrogate light chain 3)
- VSTM2B (V-set and transmembrane domain containing 2B)
